Organism: Homo sapiens
Source: Harmonizome dataset DisGeNET Gene-Phenotype Associations
Set type: phenotype
Association: gene-phenotype associations curated from genetic association studies
Measurement: genetic association by data aggregation from genome-wide association and other genetic association studies

Genes (7):
- TBCE (tubulin folding cofactor E)
- DDX3X (DEAD-box helicase 3 X-linked)
- PANK2 (pantothenate kinase 2)
- FA2H (fatty acid 2-hydroxylase)
- PLA2G6 (phospholipase A2 group VI)
- WDR45 (WD repeat domain 45)
- KMT2B (lysine methyltransferase 2B)

Gene list: Iron Accumulation
Link: https://www.disgenet.org/browser/0/1/0/C4021076
